Lewy body corona
Homo sapiens, Gene Ontology annotations

The periphery of a Lewy body. In Parkinson's disease, it contains spherical accumulations of filaments arranged in a loose, radiating array.

Identifier: GO:1990038
Parent terms: is a cellular anatomical structure; part of Lewy body
Aspect: cellular component
Evidence codes: IDA direct assay

Genes annotated directly (1):
- FBXO7 (F-box protein 7): located in, IDA (part of substantia nigra; part of locus ceruleus) PMID:23656991
